Relations of Homo sapiens UMPS in MSigDB transcription factor motif sets, through Pathway Commons

UMPS has its expression controlled by ATF2; ATF3; CREB1; E4F1; JUN; MAX; MYC.